Gene set: peptide-N4-(N-acetyl-beta-glucosaminyl)asparagine amidase activity
Species: Homo sapiens
Database: Harmonizome dataset GO Molecular Function Annotations 2025
Description: Catalysis of the reaction: 4-N-(N-acetyl-D-glucosaminyl)-protein + H2O = N-acetyl-beta-D-glucosaminylamine + peptide L-aspartate. This reaction is the hydrolysis of an N4-(acetyl-beta-D-glucosaminyl)asparagine residue in which the N-acetyl-D-glucosamine residue may be further glycosylated, to yield a (substituted) N-acetyl-beta-D-glucosaminylamine and the peptide containing an aspartic residue. (Gene Ontology, GO_0000224)
Link: http://amigo.geneontology.org/amigo/term/GO:0000224
Set type: molecular function
Association: gene-molecular function associations from curated gene annotations
Measurement: association by literature curation

Genes (1):
- NGLY1 (N-glycanase 1)
